# excretion

Organism: Homo sapiens
Source: Harmonizome dataset GeneRIF Biological Term Annotations
Set type: biological term
Association: gene-biological term associations from literature-supported statements describing functions of genes
Measurement: association by literature curation

The elimination by an organism of the waste products that arise as a result of metabolic activity. These products include water, carbon dioxide (CO2), and nitrogenous compounds. (Gene Ontology, GO_0007588)

Genes (144):
ABCB1, ABCC1, ABCC2, ABCC3, ABCG2, ABCG5, ABCG8, ACY1, ADIPOQ, ADM, AGER, AGT, AGTR1, ALB, ALDH7A1, AMBP, APOB, APOE, AQP2, AQP9, AS3MT, ATP7B, AVP, AVPR2, B2M,
C4BPA, CA9, CASR, CAV1, CCL2, CCN2, CD40LG, CD59, CELA3B, CETP, CFP, CHGB, CLDN14, COMMD1, CP, CRP, CYP11B1, CYP11B2, CYP3A5, CYP4A11, CYP4F2, CYP7A1, EDN1, EDNRA, EDNRB,
F10, F7, FABP1, FGA, FGF21, FGF23, FGFR4, FLT1, GAST, GC, GGCX, GHRL, GLA, GNB3, GRK4, GSTM1, GSTO1, GSTP1, GSTT1, HAMP, HAVCR1, HSD11B2, HSPA4, HSPB1, IDH1,
IGF1, IL6, KCNE4, KCNJ1, KL, KLB, KLK1, LCN2, LEP, MCCC1, MDH2, MLN, MT1A, MTOR, NAT2, NHERF2, NOS3, NPC1, NPC1L1, NPHS1, NPPA, NPPB, NTNG1, PCSK9, PGC,
PLTP, PON2, POU2F2, PTGFR, RAB7A, RACK1, S100A7, SAT1, SCGB1A1, SCNN1G, SFRP4, SGK1, SLC11A2, SLC12A1, SLC12A3, SLC13A2, SLC14A2, SLC16A9, SLC17A1, SLC22A4, SLC22A6, SLC22A8, SLC26A6, SLC2A9, SLC3A2,
SLC4A7, SLC5A2, SLC75A1, SLC7A9, SPP1, STK39, TF, TGFB1, TLR4, TNF, TNNI1, TRPM6, UGT1A6, UGT2B17, UMOD, VDR, VEGFA, VIP, WNK1
